Organism: Mus musculus
Source: Gene Ontology annotations
Aspect: biological process
Evidence codes: IDA direct assay

Genes annotated directly (3):
- Ncoa7 (nuclear receptor coactivator 7): acts upstream of or within, IDA PMID:26668325
- Oxr1 (oxidation resistance 1): acts upstream of or within, IDA PMID:26668325
- Tbc1d24 (TBC1 domain family, member 24): acts upstream of or within, IDA PMID:26668325

GO term: negative regulation of peptidyl-cysteine S-nitrosylation
Any process that stops, prevents or reduces the frequency, rate or extent of peptidyl-cysteine S-nitrosylation.
Identifier: GO:1902083
Synonyms: down regulation of peptidyl-cysteine S-nitrosylation; down regulation of protein S-nitrosylation; down regulation of S-nitrosylation; down-regulation of peptidyl-cysteine S-nitrosylation; down-regulation of protein S-nitrosylation; down-regulation of S-nitrosylation
Parent terms: is a negative regulation of protein modification process; is a regulation of peptidyl-cysteine S-nitrosylation
Regulates: negatively regulates peptidyl-cysteine S-nitrosylation
